Organism: Homo sapiens
Source: ChEA3 tissue library, pancreas
Content: genes co-expressed with the factor in samples of this tissue

Co-expressed genes (300):
MXI1, FOXO4, RAPGEF5, ATXN1, JCAD, TCP11L2, MBD2, CGNL1, HECA, PIK3R1, RNF144B, CYRIA, DCAF12, MKRN1, PNRC1, PALM2AKAP2, KLF3, GNA14, ZHX2, FCHO2, ARHGAP31, FHDC1, GYPC, CISH, HBM,
TLR1, HBB, SYNPO, CD300A, MBNL3, BCL6B, SLFN5, ZNF704, CARD6, ELF1, MMP8, SYK, ARAP2, RPS6KA2, HCK, ZEB2, ALAS2, NEDD9, GAS7, PALMD, CA1, FAM117B, PIP5K1B, SNRK, LRCH1,
YOD1, SPI1, LILRA1, IRF2, SHROOM4, HBD, C1orf115, ERG, SPTA1, CTSS, CCL14, RAPGEF1, GYPA, AGO4, ARHGEF6, SPATA13, CD53, BPGM, CYBB, AOAH, SNX18, PREX2, KLF13, FCGR1A, TRIM10,
SNCA, AHSP, GAB2, TYROBP, RP4-641G12.3, KDM7A, FCGR3A, SATB1, RAPGEF2, S1PR1, PIK3R5, MS4A3, GIMAP6, SIGLEC9, ADIPOR1, TC2N, IFIT1B, HSPA12B, RXFP2, FAM107A, CCDC69, PIK3AP1, SIGLEC7, RNF19A, EPB41,
GIMAP1, LRRC25, SLA, LSP1, ABI3, ZEB1, RASSF2, NCOA2, ZSWIM6, NIBAN1, MPEG1, ANKRD13A, TNFAIP8, RAB8B, ZCCHC2, MAP3K1, IGKV2-28, HBA2, CLEC4C, SASH3, IGKV2-30, SIGLEC5, CD86, MRPS31P2, ZNF521,
CLEC5A, RFTN1, ADGRE3, CLECL1, SLC25A37, MSN, ARID1B, AQP9, PPP1R16B, GIMAP5, FPR2, EIF4EBP2, SIGLEC17P, IGHV4-34, IRF8, ADAMTS5, HBBP1, EVI2B, FGR, PLEKHG1, ELK4, DAB2, EPB42, PCMTD1, LITAF,
PRDM1, WIPI1, LRRK2, CTD-2007N20.1, RCSD1, CD34, FYN, PARP8, FBXO7, TRAK2, SMAP2, CCL4, APOL3, KLF1, FOXN3, FAM107B, TENT5C, EIF4E3, TFEC, NHSL2, NCKAP1L, H2BC14, LYN, TNIP1, KIR2DL3,
GIMAP8, IGLV1-51, MTMR10, LCP2, PLSCR4, C19orf38, FHIP1A, NHERF2, S100A12, C1orf162, LPL, AIF1, MYRIP, ZNF366, CALHM6, UTRN, PHOSPHO1, TESK2, HLA-DPB1, IGLV5-45, NKG7, WDR49, COBLL1, CTD-2207O23.3, H4C13,
IK, RASSF5, TACC1, GBP2, CCR1, GNAQ, ECSCR, THEMIS2, PELI2, IGLL5, PTPN6, IGLV1-47, HBZ, H4C6, PRKCH, H2AC16, AKNA, MAP3K5, BMP2K, DOCK8, MYD88, CD5L, GAB1, MEF2C, MSR1,
GIT2, ZNF831, CSF2RB, SNRPCP16, TMEM131L, IGLV2-18, GIMAP4, TRAV16, TNIK, DNASE1L3, RPS15AP27, IGKV1D-33, RNASEL, AC005086.3, FBXL3, STAP1, APBB1IP, ZNF106, PLEKHO2, CSF1R, VAV3, JAML, SNX20, MED28P3, HCLS1,
RAB11FIP1, CYTIP, AC079325.6, IGHV3-7, S100A9, SPTBN1, MEOX2, STAT5A, CELF2, ZNF592, CILK1, TAGAP, TRAV29DV5, DOCK2, TUT7, MOB3A, XXBAC-BPG541D20.6, RNF24, UBE2H, WAS, IGKV2D-29, HBG2, NFATC2, CYFIP2, SASH1,
FABP4, ARHGAP25, RP11-1212A22.8, TRGC2, PTPRE, PIK3CG, CTDSP2, RIOK3, ZNF75A, IGLV2-8, IKZF1, FGL2, ADAMTS1, IGHJ3, FPR1, NCF2, CLEC3B, P2RY13, TCF15, BCL2, MOB3B, AC020550.7, H2AC14, ZNF792, GIMAP7

Transcription factor: FOXO3 (forkhead box O3)
